# TG(18:1(11Z)/20:5(5Z,8Z,11Z,14Z,17Z)/22:5(7Z,10Z,13Z,16Z,19Z))

Organism: Homo sapiens
Source: Harmonizome dataset HMDB Metabolites of Enzymes
Set type: metabolite
Association: protein-metabolite associations by manual literature curation
Measurement: association by literature curation

Genes (34):
- CETP (cholesteryl ester transfer protein)
- MOGAT2 (monoacylglycerol O-acyltransferase 2)
- LIPF (lipase F, gastric type)
- MGLL (monoglyceride lipase)
- APOA4 (apolipoprotein A4)
- APOA1 (apolipoprotein A1)
- APOE (apolipoprotein E)
- CEL (carboxyl ester lipase)
- LIPC (lipase C, hepatic type)
- PNPLA3 (patatin like domain 3, 1-acylglycerol-3-phosphate O-acyltransferase)
- PNLIPRP2 (pancreatic lipase related protein 2 (gene/pseudogene))
- APOA5 (apolipoprotein A5)
- APOC3 (apolipoprotein C3)
- LIPE (lipase E, hormone sensitive type)
- CD36 (CD36 molecule (CD36 blood group))
- APOB (apolipoprotein B)
- PLB1 (phospholipase B1)
- MOGAT1 (monoacylglycerol O-acyltransferase 1)
- LIPA (lipase A, lysosomal acid type)
- MTTP (microsomal triglyceride transfer protein)
- SLC27A1 (solute carrier family 27 member 1)
- CES1 (carboxylesterase 1)
- CPT2 (carnitine palmitoyltransferase 2)
- PNLIPRP1 (pancreatic lipase related protein 1)
- DGAT1 (diacylglycerol O-acyltransferase 1)
- LIPG (lipase G, endothelial type)
- PNPLA4 (patatin like domain 4, phospholipase and triacylglycerol lipase)
- DGAT2 (diacylglycerol O-acyltransferase 2)
- CPT1B (carnitine palmitoyltransferase 1B)
- CPT1A (carnitine palmitoyltransferase 1A)
- PNLIP (pancreatic lipase)
- MOGAT3 (monoacylglycerol O-acyltransferase 3)
- P4HB (prolyl 4-hydroxylase subunit beta)
- LPL (lipoprotein lipase)

Link: http://www.hmdb.ca/metabolites/HMDB49636
